Organism: Homo sapiens
Source: ChEA3 tissue library, heart
Content: genes co-expressed with the factor in samples of this tissue

Co-expressed genes (300):
HOXB5, FOXF1, SERPINB9, HTR1E, DLX3, EMX1, CENPW, ASIC2, PCDH8, DLX5, IGDCC3, ARID3A, FRZB, SLC6A15, SLC39A2, HAND1, NODAL, PITX2, MSX1, AMN, TMEM98, TCEAL5, HMGB1P5, TMEM200B, RPS2P7,
NKAIN4, NHERF1, PITX1, TMEM92, SNRPF, SDR16C5, ATP12A, RPS19, MAB21L2, CLDN10, RPP25, NAALAD2, CDKN1C, APOC1, RPS23, RPS27A, SPTBN2, HPGD, RPL41, NECTIN4, DLX6, TBCA, RPL36A, RPL34, DPP10,
KCNH8, HNRNPA0, RPS2P55, AGBL5, RAD51, RSPO2, SST, GPR87, CORO2A, ARL4D, RPL31, CMTM7, SLC30A8, RPS14, RPL38, RPS28, TXNDC17, DMRTA2, SC22CB-1E7.1, EPSTI1, CPZ, BMP4, RPL35A, DENND1A, HOXD11,
RPL10AP6, RPS21, TFAP2A, RAD9A, TNFSF15, KRT24, PABPC3, EME1, SNRPB2, WNT16, PPT2-EGFL8, RPL31P11, SLC19A1, RPL12P13, TRMT112, SOWAHA, UNC93A, PFDN4, RPL37, RPA3, FOXQ1, HOXA13, MED15P9, KLK6, DLX4,
S100Z, RPL37A, RPLP1, S100A14, PCDHA12, LIMD2, LRRC75A, XAGE2, MNX1, HDAC2, DRD2, CAPN12, UBA52, NUCKS1P1, PAGE4, AC009245.3, RP11-341N2.5, B3GNT4, EGFL6, SNRPD1, PROK1, OCIAD2, ANP32B, CXCL14, KRT19,
DEGS2, SEM1, MTATP8P1, RNASEK-C17orf49, KCNK12, GSTA2, SH2D7, CLUL1, RHOU, CATSPERH, NPC2, RPS29, FOXP3, ERP29, RSPH9, RP11-758I14.3, SNRPG, BRF2, PIN4, DMRT1, ATP6V1C2, CTD-2192J16.22, SYCE1L, DEFA6, POU5F1B,
DOC2A, TVP23A, CRH, CLDN22, GTF2IRD1P1, RP11-253E3.1, FOXJ1, RPL27A, RPL23AP61, GAP43, GJB1, GATC, CCDC74BP1, P2RY11, DAQB-143M3.10, SUMO2, MMACHC, CLEC1B, SELENOH, RPL17-C18orf32, GLCCI1, CNTD1, RPL36, ABT1, CENPS-CORT,
QPRT, NACA4P, KRT16P2, COPG2, DDTL, GPR37L1, CST4, SPINT2, CABP7, APOC1P1, RP11-366M4.1, RPS3, BAIAP3, TTC22, KMO, CLDN19, GS1-393G12.13, SVBP, GPR83, GRIN3B, RP11-290O12.1, SHH, SUPT3H, CIMIP2A, RP11-112J1.1,
CCDC152, POLR2E, RPL21P134, NAP1L1P3, PKIB, GRHL3, PRICKLE4, RP1-292B18.1, FSCN3, NSA2, ARG2, BLOC1S4, BASP1, TSPAN6, AP000568.2, RPL23AP57, GS1-309P15.4, P2RX5-TAX1BP3, GSTA3, HOXB6, RP11-315D16.2, AJAP1, RPL23AP38, ZBED2, MIS18A,
OXGR1, MCOLN3, HPCA, SNX22, PDZD7, AARD, NSUN5, CALY, GULP1, ENY2, CHRM3, RPSAP4, RP11-468E2.2, RPL14, RP11-356M20.2, C1orf56, LSM6, PTRHD1, PROSER2, EIF5AL1, GCC1, ERN2, FZD2, RPL23AP31, GATA3,
NSUN5P2, TFAP2C, LSM8, B3GAT2, ZNF428, RP11-529J17.3, JPT1, EPCAM, CENATAC, HNRNPF, COMMD6, BCL11B, CNIH4, RASSF6, NR0B1, RP11-312J18.5, CAMLG, PRAC1, CNFN, EGFL8, PMEL, PHOX2A, RBIS, NEUROD1, KHSRP,
CDX2, RGS16, KLLN, RPS26, AP4M1, CDCA4, RPL22, KANK4, CDH3, FGF20, TRAPPC2L, XXBAC-BCX105D18.9, PRSS16, CTSV, TMA16, TOMM22, DRC12, TMA7, XKR6, DSG4, RP11-561B11.2, SERP1, SRSF12, CASKIN1, RP11-587D21.1

Transcription factor: HOXB8 (homeobox B8)
